# PPP1R9A

Organism: Homo sapiens
Source: miEAA, NPInter mature

microRNAs (12):
hsa-miR-1236-3p, hsa-miR-140-3p, hsa-miR-155-3p, hsa-miR-194-5p, hsa-miR-30d-3p, hsa-miR-338-3p, hsa-miR-361-3p, hsa-miR-374a-3p, hsa-miR-383-5p, hsa-miR-570-3p, hsa-miR-7-1-3p, hsa-miR-7-2-3p
